Organism: Bos taurus
Source: Gene Ontology annotations
Aspect: molecular function
Evidence codes: IBA biological aspect of ancestor; IEA electronic annotation; ISS sequence or structural similarity

Genes annotated directly (6):
- ACER1 (alkaline ceramidase 1): enables, IEA; IBA
- ACER2 (alkaline ceramidase 2): enables, IEA; IBA
- ACER3 (alkaline ceramidase 3): enables, IEA
- ASAH1: enables, IEA; ISS; IBA
- ASAH2: enables, IEA
- NAAA (N-acylethanolamine acid amidase): enables, IEA

GO term: N-acylsphingosine amidohydrolase activity
Catalysis of the reaction: an N-acylsphing-4-enine + H2O = a fatty acid + sphing-4-enine.
Identifier: GO:0017040
Parent terms: is a hydrolase activity, acting on carbon-nitrogen (but not peptide) bonds, in linear amides
